GO term: dentin mineralization
Species: Mus musculus
Database: Gene Ontology annotations
Description: The process in which calcium salts are deposited into the calcareous tooth structure known as dentin.
Identifier: GO:0097188
Synonyms: dentine mineralization
Parent terms: is a tooth mineralization; part of dentinogenesis
Aspect: biological process
Evidence codes: IMP mutant phenotype

Genes annotated directly (1):
- Tcirg1 (T cell, immune regulator 1, ATPase, H+ transporting, lysosomal V0 protein A3): acts upstream of or within, IMP PMID:23174213
